hypersomnia
Homo sapiens, Harmonizome dataset GWASdb SNP-Phenotype Associations

a large group of disorders characterized by excessive daytime sleepiness (Experimental Factor Ontology, EFO_0005246)

Link: http://jjwanglab.org/gwasdb/gwasdb2/gwasdb2/go_trait/HP:0100786
Set type: phenotype
Association: gene-phenotype associations by manual GWAS curation
Measurement: genetic association by data aggregation from genome-wide association and other genetic association studies

Genes (184):
MRPL24, TSBP1, CENPC, TAP2, GRIN2A, JAKMIP2, NOTCH4, FAM171A1, CCDC68, HLA-DQA2, OXR1, NPFFR2, ITGA3, CDKAL1, POLI, GPC5, JPH1, CTNND2, CSMD3, PHF20, TRIM9, CATSPER4, ACSS1, ELMO1, NOX4,
MCC, LOC100507377, ZYG11B, TMEM108, FOLR1, DNAH8, WDR48, NDST3, VAT1L, NKAIN3, SDK1, PRCP, HLA-DQA1, SUN5, MAGI1, C8orf34, RIT2, LYRM4, TIAM1, GRM8, RBFOX1, TMEM131L, DLGAP1, PYROXD2, MAP3K7,
PALLD, FHOD3, FSTL5, TF, TCERG1, ATG5, EGFLAM, AGTR1, ANO3, RYR2, PDE4B, GRM5, NRXN1, BCR, CA10, NKAIN2, FHIT, GRID1, FOXP2, ASTN1, RBMS3, ATF6, UNC5D, VAV1, CTNNA2,
KLF12, CYB5B, PSMA5, RNGTT, TANC2, RAD50, VAV2, PPARA, SFRP1, SERAC1, NT5DC1, LOC339166, LINC00536, BTNL2, PIK3AP1, DPYD, MICAL2, CACNG2, GLIS3, MDGA2, DDAH1, NOL4, ANTXR2, MRAS, HINT3,
DCDC2C, DHODH, DCHS1, SLC14A2, DAP3, GALNT14, VDR, FRMPD2, CDK8, BLMH, CEP112, DYNC2LI1, ADAMTSL3, SERPINB5, HLA-DRA, HDAC9, HLA-DQB2, LOC401324, EPHB1, SHC4, EDNRA, SHKBP1, ZNF365, PDE7B, LOC100294145,
BARX2, SWAP70, ITCH, TBL1XR1, GABRG3, HOXD-AS2, ASIC2, TOGARAM2, PPAN, KALRN, TENM2, HLA-F-AS1, FGF10, FRY, AK5, SERPING1, NXPH1, CILP, DENND3, DPP10, NUP37, TMEM132B, SLC28A3, STIM1, HLA-DQB1,
PDE4D, SLC18A2, HS6ST3, ALKBH8, FXN, AKAP6, NFRKB, AGBL1, TAP1, SNX29, CHKB-CPT1B, PIK3IP1, FREM2, LRRC4C, MAPT-AS1, COLGALT1, LRRN1, NCKAP5, UBXN2B, MYRIP, LOC285692, EYA1, PREX1, CFAP69, PTPA,
LAMA1, HAL, SLC2A9, SNX6, ING3, HABP2, EPB41, VTA1, NCOA7
